GO term: axo-dendritic transport
Species: Sus scrofa
Database: Gene Ontology annotations
Description: The directed movement of organelles or molecules along microtubules in neuron projections.
Identifier: GO:0008088
Parent terms: is a transport along microtubule
Child terms with annotated genes: axonal transport (39); dendritic transport (11); axo-dendritic protein transport (5)
Aspect: biological process
Evidence codes: IBA biological aspect of ancestor; IEA electronic annotation; ISS sequence or structural similarity

Genes annotated directly (4):
- KIF3C (kinesin family member 3C): involved in, IEA
- SPG11 (SPG11 vesicle trafficking associated, spatacsin): involved in, IBA; IEA
- KIF3B (kinesin family member 3B): involved in, IEA
- APP (amyloid beta precursor protein): involved in, ISS

Further genes annotated to more specific terms (47):
ACTR10, AP3B1, AP3D1, AP3S2, ARL8A, ARL8B, ARMCX2, ARMCX3, ATG5, BLOC1S1, BLOC1S2, BLOC1S3, BLOC1S4, BLOC1S5, DLG2, DTNBP1, FLOT2, HAP1, HDAC6, HIF1A, HSBP1, HSPB1, KIF17, KIF1C, KIF3A,
KIF5B, KIF5C, KIFC2, LOC100520992, LOC102165761, MAP1A, MECP2, MGARP, NEFL, NETO1, PAFAH1B1, PURA, RAB17, RAB21, SFPQ, SNAPIN, SOD1, SPAST, STAU2, SYBU, TMEM108, TRIM46
